ectoderm development
Drosophila melanogaster, Gene Ontology annotations

The process whose specific outcome is the progression of the ectoderm over time, from its formation to the mature structure. In animal embryos, the ectoderm is the outer germ layer of the embryo, formed during gastrulation.

Identifier: GO:0007398
Parent terms: is a tissue development; is a animal gross anatomical part developmental process
Child terms with annotated genes: ectoderm formation (3); ectodermal cell differentiation (3); mesectoderm development (6)
Aspect: biological process
Evidence codes: IMP mutant phenotype; TAS traceable author statement

Genes annotated directly (7):
- sim (single-minded): involved in, TAS PMID:12027434
- pdm2 (POU domain protein 2): involved in, IMP PMID:1496003
- shn (schnurri): involved in, IMP PMID:7774018
- wg (wingless): involved in, IMP PMID:11076769
- Dr (Drop): involved in, TAS PMID:15221856
- ind (intermediate neuroblasts defective): involved in, TAS PMID:15221856
- sr (stripe): involved in, IMP PMID:17166919

Further genes annotated to more specific terms (9):
amx, cta, dpp, fog, Gbeta13F, Ggamma1, mthl1, smog, spi
